Compounds and their targets, DGIdb
Organism: Homo sapiens

KW-5092: ACHE (TTD)
CPC-212: ACHE (TTD)
CPC-250: ACHE (TTD)
MIMOPEZIL: ACHE (TTD)
BUNTANETAP: ACHE (TTD)
PMID27967267-Compound-3: ACHE (TTD)
PMID27967267-Compound-39: ACHE (TTD)
PMID27967267-Compound-42: ACHE (TTD)
PMID27967267-Compound-43: ACHE (TTD)
PMID27967267-Compound-neotuberostemonine: ACHE (TTD)
Tacrine-caffeic acid hybrid derivative 1: ACHE (TTD)
INM-176: ACHE (TTD)
Tacrine-dihydropyridine hybrid derivative 1: ACHE (TTD)
Tacrine-indole hybrid derivative 3: ACHE (TTD)
PHENSERINE TARTRATE: ACHE (TTD)
2-PAM derivative 1: ACHE (TTD)
4-PAM derivative 1: ACHE (TTD)
Fluorinated donepezil derivative 1: ACHE (TTD)
Galantamine analog 1: ACHE (TTD)
Lycorine dimer salt derivative 1: ACHE (TTD)
PMID27967267-Compound-47: ACHE (TTD)
PMID27967267-Compound-49: ACHE (TTD)
PMID27967267-Compound-51: ACHE (TTD)
PMID27967267-Compound-52: ACHE (TTD)
PMID27967267-Compound-stenine: ACHE (TTD)
Tacrine-caffeic acid hybrid derivative 2: ACHE (TTD)
Tacrine-indole hybrid derivative 1: ACHE (TTD)
Tacrine-indole hybrid derivative 2: ACHE (TTD)
Tacrine-phenothiazine hybrid derivative 1: ACHE (TTD)
AMOCARZINE: ACHE (TTD)
METHANESULFONYL FLUORIDE: ACHE (TTD)
Egonol compound 1: ACHE (TTD); BCHE (TTD)
Indoline derivative 1: ACHE (TTD); BCHE (TTD)
PMID29757691-Compound-8a: ACHE (TTD); BCHE (TTD)
PMID29757691-Compound-8c: ACHE (TTD); BCHE (TTD)
Tacrine heterodimer derivative 1: ACHE (TTD); BCHE (TTD)
Di-substituted piperidine derivative 2: ACHE (TTD); BCHE (TTD)
Isochroman-4-ketone derivative 1: ACHE (TTD); BCHE (TTD)
PMID29757691-Compound-2a-i: ACHE (TTD); BCHE (TTD)
PMID29757691-Compound-7: ACHE (TTD); BCHE (TTD)
